Relations of Homo sapiens ABCC10 in curated interaction databases, through Pathway Commons

ABCC10 interacts with APEX1 (BioGRID) [PMID 28986522]; ATP2B2 (IntAct/BioGRID) [PMID 28514442, 33961781]; AVPR1B (BioGRID) [PMID 33961781]; C3orf52 (BioGRID) [PMID 33961781]; CHRM4 (IntAct/BioGRID) [PMID 28514442, 33961781]; CHRNA4 (BioGRID) [PMID 33961781]; CHRNB2 (BioGRID) [PMID 33961781]; CHRND (IntAct/BioGRID) [PMID 28514442, 33961781]; CMTM5 (BioGRID) [PMID 33961781]; DPM2 (BioGRID) [PMID 33961781]; ECSIT (IntAct/BioGRID) [PMID 26186194, 28514442, 33961781]; GPR12 (BioGRID) [PMID 33961781]; HNRNPD (BioGRID) [PMID 15231747]; KCNMB3 (BioGRID) [PMID 33961781]; MARCHF4 (BioGRID) [PMID 33961781]; MS4A15 (BioGRID) [PMID 33961781]; NKAIN1 (BioGRID) [PMID 33961781]; OPRL1 (BioGRID) [PMID 33961781]; OR10H1 (BioGRID) [PMID 33961781]; OR10H2 (BioGRID) [PMID 33961781]; OR4N2 (BioGRID) [PMID 33961781]; PAFAH1B1 (BioGRID) [PMID 37689310]; PCDHAC2 (IntAct/BioGRID) [PMID 28514442]; PCDHGC4 (BioGRID) [PMID 33961781]; PIGH (BioGRID) [PMID 33961781].
ABCC10 interacts with RXFP1 (BioGRID) [PMID 33961781]; SLC17A2 (IntAct/BioGRID) [PMID 28514442, 33961781]; SLC30A2 (BioGRID) [PMID 33961781]; SLFN11 (BioGRID) [PMID 33536335]; SV2C (IntAct/BioGRID) [PMID 28514442]; TEX264 (IntAct/BioGRID) [PMID 26186194, 28514442, 33961781]; TOP3B (BioGRID) [PMID 35748872]; TTYH1 (BioGRID) [PMID 33961781]; ZDHHC12 (BioGRID) [PMID 33961781].